multiple endocrine neoplasia type 2B
Mus musculus, Rat Genome Database disease ontology annotations

A multiple endocrine neoplasia characterized by medullary thyroid carcinoma, pheochromocytoma, multiple mucosal neuromas and intestinal ganglioneuromas, and often a marfanoid habitus and other skeletal abnormalities.

Identifier: DOID:10016
Synonyms: MEA 2b; MEA IIb; MEN 2b; MEN2b; MEN 3; MEN IIb
Parent terms: is a autosomal dominant disease; is a multiple endocrine neoplasia
Evidence codes: IAGP association of genotype and phenotype; ISO sequence orthology

Genes annotated directly (1):
- Ret (ret proto-oncogene): IAGP from MouseDO; ISO from CTD; ISO from OMIM; 1 more
